# positive regulation of cell maturation (GO:1903431)

Organism: Caenorhabditis elegans
Source: WormEnrichr library Coexpression Predicted GO Biological Process 2018
Set type: genes predicted for the term from their co-expression with genes already linked to it

Genes (200):
abts-3, acr-12, acr-2, acr-9, acy-2, amt-3, app-1, bre-3, C01F1.6, C04B4.2, C36A4.4, cab-1, cdc-25.1, cdc-48.1, cdka-1, cgh-1, cha-1, cho-1, cle-1, cpg-1, ctns-1, cwp-5, cyb-2.1, cyb-2.2, cyld-1,
dab-1, daf-37, daf-5, daf-7, dagl-2, dkf-2, dop-2, dop-3, dop-5, dyn-1, eat-6, egl-21, egl-3, egl-36, egl-4, eif-2A, F09G8.5, F21D12.3, F54C9.7, flp-1, flp-9, gar-1, gar-2, gbb-2, gcy-15,
gcy-18, gcy-28, gcy-8, gcy-9, gen-1, gla-3, glc-3, gld-3, glr-1, glr-5, gna-2, gnrr-4, gpd-1, hrdl-1, hxk-1, ida-1, ikke-1, ima-2, ins-3, irk-1, irk-3, K11H12.9, kcc-2, kin-4, kvs-1,
lgc-13, lgc-36, lgc-38, lgc-39, lgc-4, lgc-56, lgc-57, lgc-58, lim-4, lin-45, lite-1, madd-4, marc-3, mec-1, mec-10, mec-12, mec-17, mec-18, mec-3, mec-4, mec-7, mec-9, meg-1, meg-2, mes-1,
mex-1, mex-5, mex-6, mgl-3, mod-1, mps-1, mtm-6, nca-2, ncx-4, nhr-6, nlp-14, nmr-1, npp-9, npr-16, npr-17, npr-18, npr-27, npr-28, npr-4, nsf-1, paqr-1, pde-1, pde-3, pde-4, pdfr-1,
pgap-1, pgm-3, pkc-1, plc-1, plin-1, pos-1, ptr-2, puf-3, puf-5, puf-6, pup-2, pyk-1, pzf-1, qui-1, rab-3, rabx-5, rbf-1, rga-6, ric-7, rimb-1, rml-1, rpn-5, rpt-1, sbt-1, scd-2,
ser-2, ser-3, skn-1, slfl-5, slo-2, sms-1, snet-1, snn-1, snt-4, snt-5, spn-4, sqv-5, sqv-7, sra-12, srd-28, srdf-3, sun-1, szy-4, T05H10.1, tag-180, tbc-18, tbc-8, tdc-1, tig-2, trk-1,
twk-17, twk-43, tyra-3, uba-1, ubc-17, ufd-3, unc-10, unc-104, unc-11, unc-17, unc-2, unc-25, unc-41, unc-58, unc-79, unc-80, upp-1, usip-1, usp28, vha-7, ZC266.1, zif-1, ZK470.1, ZK524.4, zyg-11
